Organism: Candida albicans SC5314
Source: Candida Genome Database phenotype annotations

Genes whose perturbation gives this phenotype (2):
- CAR1 (arginase): null, homozygous diploid, classical genetics PMID:32788384
- GLN3 (nitrogen-responsive transcriptional regulator): null, homozygous diploid, classical genetics PMID:17950010

Phenotype: utilization of nitrogen source: decreased (arginine)
Parent terms: is a utilization of nitrogen source: decreased
